Organism: Schizosaccharomyces pombe
Source: PomBase single-locus phenotype annotations

Genes whose perturbation gives this phenotype (1):
- pab1 (serine/threonine protein phosphatase PP2A regulatory subunit B-55 Pab1): pab1::ura4+ (disruption, Not assayed or wild type, microscopy) PMID:9078365

Further genes annotated to more specific terms (2):
- ase1 (antiparallel microtubule cross-linking factor Ase1)
- klp2 (kinesin-14 family minus-end directed microtubule motor Klp2)

Phenotype: abnormal microtubule bundle formation
A cellular process phenotype in which microtubule bundle formation, which normally results in a parallel arrangement of microtubules, is abnormal.
Identifier: FYPO:0002761
Parent terms: is a abnormal cellular process
Child terms with annotated genes: abolished microtubule bundle formation (1); abnormal microtubule bundle formation during mitotic spindle assembly (1); decreased microtubule bundle formation (2)
